GO term: dUMP biosynthetic process
Species: Gallus gallus
Database: Gene Ontology annotations
Description: The chemical reactions and pathways resulting in the formation of dUMP, deoxyuridine monophosphate (2'-deoxyuridine 5'-phosphate).
Identifier: GO:0006226
Synonyms: dUMP anabolism; dUMP biosynthesis; dUMP formation; dUMP synthesis
Parent terms: is a pyrimidine deoxyribonucleoside monophosphate biosynthetic process; is a pyrimidine deoxyribonucleotide biosynthetic process; is a dUMP metabolic process
Aspect: biological process
Evidence codes: IBA biological aspect of ancestor; IEA electronic annotation

Genes annotated directly (1):
- DUT (deoxyuridine triphosphatase): involved in, IEA; IBA
